GOBP_PLATELET_DERIVED_GROWTH_FACTOR_RECEPTOR_ALPHA_SIGNALING_PATHWAY
Mus musculus, MSigDB 2026.2.Mm, GO biological process

platelet-derived growth factor receptor-alpha signaling pathway

Exact source: GO:0035790

Members (7):
- Adipoq (adiponectin, C1Q and collagen domain containing)
- Cbl (Cbl proto-oncogene)
- Cblb (Cbl proto-oncogene b)
- Ift20 (intraflagellar transport 20)
- Pdgfa (platelet derived growth factor, alpha)
- Pdgfra (platelet derived growth factor receptor, alpha polypeptide)
- Phf14 (PHD finger protein 14)
